microRNA set: RP11-748H22.1
Species: Homo sapiens
Database: miEAA, NPInter mature

microRNAs (5):
- hsa-miR-429
- hsa-miR-339-5p
- hsa-miR-200c-3p
- hsa-miR-200b-5p
- hsa-miR-214-5p
